LRRC40
Homo sapiens, miEAA, miRTarBase mature

microRNAs (49):
hsa-let-7b-5p, hsa-miR-1182, hsa-miR-124-3p, hsa-miR-128-3p, hsa-miR-129-5p, hsa-miR-155-5p, hsa-miR-190a-3p, hsa-miR-193a-5p, hsa-miR-193b-3p, hsa-miR-26b-5p, hsa-miR-3133, hsa-miR-3161, hsa-miR-3194-3p, hsa-miR-33a-5p, hsa-miR-33b-5p, hsa-miR-34a-5p, hsa-miR-3680-3p, hsa-miR-3692-3p, hsa-miR-425-5p, hsa-miR-4251, hsa-miR-4269, hsa-miR-4303, hsa-miR-431-5p, hsa-miR-4329, hsa-miR-450b-5p,
hsa-miR-4514, hsa-miR-452-3p, hsa-miR-4524a-3p, hsa-miR-4524b-3p, hsa-miR-4692, hsa-miR-4711-3p, hsa-miR-4742-5p, hsa-miR-4762-3p, hsa-miR-4796-5p, hsa-miR-5011-5p, hsa-miR-506-3p, hsa-miR-507, hsa-miR-532-5p, hsa-miR-557, hsa-miR-5691, hsa-miR-574-5p, hsa-miR-599, hsa-miR-6715b-5p, hsa-miR-6761-5p, hsa-miR-6805-3p, hsa-miR-6817-3p, hsa-miR-6867-5p, hsa-miR-6873-3p, hsa-miR-889-3p
